GO term: zeta DNA polymerase complex
Species: Dictyostelium discoideum
Database: Gene Ontology annotations
Description: A heterodimeric DNA polymerase complex that catalyzes error-prone DNA synthesis in contexts such as translesion synthesis and double-stranded break repair. First characterized in Saccharomyces, in which the subunits are Rev3p and Rev7p; a third protein, Rev1p, is often associated with the polymerase dimer.
Identifier: GO:0016035
Parent terms: is a DNA polymerase complex
Aspect: cellular component
Evidence codes: IBA biological aspect of ancestor; IEA electronic annotation; ISS sequence or structural similarity

Genes annotated directly (2):
- DDB_G0282747 (mitotic spindle assembly checkpoint protein MAD2B): part of, IBA
- polZ (DNA polymerase zeta catalytic subunit): part of, IEA; ISS; IBA
